Organism: Homo sapiens
Source: miEAA, GO Annotations indirect mature

microRNAs (642):
hsa-miR-7106-5p hsa-miR-1322 hsa-miR-5001-3p hsa-miR-562 hsa-miR-371b-5p hsa-miR-6799-5p hsa-miR-193b-5p hsa-miR-6833-3p hsa-miR-3960 hsa-miR-23a-3p hsa-miR-4514 hsa-miR-5579-3p hsa-miR-3122 hsa-miR-30a-5p hsa-miR-149-5p hsa-miR-4717-5p hsa-miR-3941 hsa-miR-548ai hsa-miR-1251-3p hsa-miR-6875-5p hsa-miR-651-5p hsa-miR-4649-3p hsa-miR-6739-3p hsa-miR-4789-5p hsa-miR-302f
hsa-miR-6809-5p hsa-miR-634 hsa-miR-328-3p hsa-miR-454-3p hsa-miR-591 hsa-miR-5683 hsa-miR-1207-5p hsa-miR-4433a-5p hsa-miR-6798-5p hsa-miR-122b-5p hsa-miR-7153-3p hsa-miR-3612 hsa-miR-3149 hsa-miR-329-3p hsa-miR-519b-5p hsa-miR-6508-5p hsa-miR-4669 hsa-miR-4314 hsa-miR-455-3p hsa-miR-633 hsa-miR-6890-5p hsa-miR-4524b-3p hsa-miR-4659b-5p hsa-miR-128-3p hsa-miR-4768-3p
hsa-miR-129-5p hsa-miR-520c-5p hsa-miR-6074 hsa-miR-760 hsa-miR-1185-1-3p hsa-miR-4273 hsa-miR-6780b-5p hsa-miR-4536-5p hsa-miR-7162-3p hsa-miR-423-5p hsa-miR-642b-3p hsa-miR-214-5p hsa-miR-5196-5p hsa-miR-4484 hsa-miR-7848-3p hsa-miR-4790-3p hsa-miR-6770-5p hsa-miR-3685 hsa-miR-488-5p hsa-miR-6848-3p hsa-miR-6768-3p hsa-miR-6811-3p hsa-miR-3921 hsa-miR-6815-5p hsa-miR-7110-3p
hsa-miR-6129 hsa-miR-130b-5p hsa-miR-637 hsa-miR-373-5p hsa-miR-1224-5p hsa-miR-6834-5p hsa-miR-6805-3p hsa-miR-7111-5p hsa-miR-6734-5p hsa-miR-17-3p hsa-miR-125a-5p hsa-miR-3175 hsa-miR-7111-3p hsa-miR-183-5p hsa-miR-483-5p hsa-miR-4799-5p hsa-miR-140-5p hsa-miR-6849-3p hsa-miR-372-5p hsa-miR-3658 hsa-miR-382-3p hsa-miR-1233-3p hsa-miR-3689a-3p hsa-miR-744-5p hsa-miR-4424
hsa-miR-421 hsa-miR-6842-5p hsa-miR-7844-5p hsa-miR-6507-5p hsa-miR-1277-5p hsa-let-7f-1-3p hsa-miR-6801-5p hsa-miR-508-5p hsa-let-7a-5p hsa-miR-5583-3p hsa-miR-1301-3p hsa-miR-7977 hsa-miR-6131 hsa-miR-1227-3p hsa-miR-8067 hsa-miR-3187-3p hsa-miR-505-5p hsa-miR-4303 hsa-miR-2467-3p hsa-let-7c-3p hsa-miR-188-3p hsa-miR-520f-5p hsa-miR-150-5p hsa-miR-519a-5p hsa-miR-130b-3p
hsa-miR-3652 hsa-miR-6512-5p hsa-miR-4729 hsa-miR-6778-3p hsa-miR-616-5p hsa-miR-662 hsa-miR-495-3p hsa-miR-142-3p hsa-miR-30c-2-3p hsa-miR-574-5p hsa-miR-6887-3p hsa-miR-1295a hsa-miR-155-5p hsa-miR-6884-5p hsa-miR-6817-3p hsa-miR-7155-5p hsa-miR-3184-3p hsa-miR-222-5p hsa-miR-6843-3p hsa-miR-423-3p hsa-miR-6832-5p hsa-miR-3928-3p hsa-miR-1281 hsa-miR-342-5p hsa-miR-451b
hsa-miR-6890-3p hsa-miR-6851-5p hsa-miR-3714 hsa-miR-4659a-3p hsa-miR-518f-5p hsa-miR-218-5p hsa-miR-4779 hsa-miR-499b-3p hsa-miR-125b-2-3p hsa-miR-26b-5p hsa-miR-16-1-3p hsa-miR-3143 hsa-miR-143-5p hsa-miR-3529-5p hsa-miR-766-3p hsa-miR-5195-3p hsa-miR-1304-3p hsa-miR-548s hsa-miR-371a-5p hsa-miR-20a-5p hsa-miR-6513-5p hsa-let-7a-3p hsa-miR-98-3p hsa-miR-1910-3p hsa-miR-8064
hsa-miR-4723-3p hsa-miR-30b-3p hsa-miR-6511a-5p hsa-miR-103a-3p hsa-miR-6516-5p hsa-miR-3689d hsa-miR-6501-3p hsa-miR-4755-3p hsa-miR-199a-5p hsa-miR-6771-3p hsa-miR-627-3p hsa-miR-3929 hsa-miR-6847-3p hsa-miR-6873-3p hsa-miR-6747-5p hsa-let-7b-3p hsa-miR-362-3p hsa-miR-384 hsa-miR-4659b-3p hsa-miR-222-3p hsa-miR-6870-5p hsa-miR-2113 hsa-miR-4640-5p hsa-miR-548an hsa-miR-6514-3p
hsa-miR-27b-3p hsa-miR-1255b-2-3p hsa-miR-4777-5p hsa-miR-6742-3p hsa-miR-4528 hsa-miR-4294 hsa-miR-6732-5p hsa-miR-3183 hsa-miR-6499-3p hsa-miR-491-5p hsa-miR-183-3p hsa-miR-4271 hsa-miR-767-5p hsa-miR-4251 hsa-miR-659-3p hsa-miR-378a-5p hsa-miR-3678-3p hsa-miR-4671-3p hsa-miR-6768-5p hsa-miR-125a-3p hsa-miR-6783-3p hsa-miR-331-3p hsa-miR-4733-3p hsa-miR-552-3p hsa-miR-4723-5p
hsa-miR-3976 hsa-miR-6761-5p hsa-miR-5190 hsa-miR-15a-3p hsa-miR-571 hsa-miR-577 hsa-miR-661 hsa-miR-99b-5p hsa-miR-526a-5p hsa-miR-17-5p hsa-miR-9-3p hsa-miR-602 hsa-miR-660-3p hsa-miR-6720-5p hsa-miR-186-5p hsa-miR-4667-3p hsa-miR-193a-3p hsa-miR-558 hsa-miR-30d-5p hsa-miR-1279 hsa-miR-324-5p hsa-miR-4650-3p hsa-miR-7703 hsa-miR-219b-3p hsa-miR-221-3p
hsa-miR-4297 hsa-miR-6755-5p hsa-miR-6878-5p hsa-miR-6743-5p hsa-miR-499a-3p hsa-miR-4781-3p hsa-miR-206 hsa-miR-3974 hsa-miR-4762-3p hsa-miR-193b-3p hsa-miR-5588-3p hsa-miR-548ba hsa-miR-93-3p hsa-miR-6829-3p hsa-miR-218-1-3p hsa-miR-3064-5p hsa-miR-5704 hsa-miR-4468 hsa-miR-4705 hsa-miR-6756-5p hsa-miR-6794-5p hsa-miR-4664-5p hsa-miR-450a-1-3p hsa-miR-195-5p hsa-let-7f-5p
hsa-miR-656-5p hsa-miR-4677-5p hsa-miR-4460 hsa-miR-99a-5p hsa-miR-19b-3p hsa-miR-377-3p hsa-miR-4639-3p hsa-miR-30c-1-3p hsa-miR-1296-5p hsa-miR-3126-5p hsa-miR-130a-3p hsa-miR-4801 hsa-miR-155-3p hsa-miR-3168 hsa-miR-4722-5p hsa-miR-4433a-3p hsa-miR-613 hsa-miR-146b-3p hsa-miR-425-3p hsa-miR-6133 hsa-miR-5693 hsa-miR-4692 hsa-miR-3936 hsa-miR-7151-3p hsa-miR-3177-5p
hsa-miR-1303 hsa-miR-4700-5p hsa-miR-4284 hsa-miR-4712-3p hsa-miR-6825-5p hsa-miR-484 hsa-miR-6893-5p hsa-miR-887-5p hsa-miR-3913-5p hsa-miR-3909 hsa-miR-590-5p hsa-miR-651-3p hsa-miR-6872-3p hsa-miR-6851-3p hsa-miR-4428 hsa-miR-3130-3p hsa-miR-187-3p hsa-miR-23b-3p hsa-miR-513c-3p hsa-miR-4653-5p hsa-miR-320c hsa-miR-130a-5p hsa-miR-1180-3p hsa-miR-3611 hsa-miR-6128
hsa-miR-192-5p hsa-miR-890 hsa-miR-532-5p hsa-miR-3192-3p hsa-miR-921 hsa-miR-570-5p hsa-miR-548ag hsa-miR-874-3p hsa-miR-4477b hsa-miR-2114-5p hsa-miR-6807-5p hsa-miR-7854-3p hsa-miR-1291 hsa-miR-4728-5p hsa-miR-182-5p hsa-miR-3606-5p hsa-miR-4478 hsa-miR-4768-5p hsa-miR-6876-5p hsa-miR-1257 hsa-miR-4329 hsa-miR-3132 hsa-miR-8072 hsa-miR-4688 hsa-miR-671-5p
hsa-miR-3180-5p hsa-miR-4272 hsa-miR-3117-3p hsa-miR-1253 hsa-miR-6130 hsa-miR-6780a-3p hsa-miR-4638-5p hsa-miR-7705 hsa-miR-3937 hsa-miR-5580-3p hsa-miR-5011-5p hsa-miR-3170 hsa-miR-2110 hsa-miR-6512-3p hsa-miR-1307-3p hsa-miR-5698 hsa-miR-4671-5p hsa-miR-205-5p hsa-miR-4641 hsa-miR-301a-3p hsa-miR-3650 hsa-miR-3922-5p hsa-miR-497-5p hsa-miR-23c hsa-miR-320b
hsa-miR-2276-3p hsa-let-7a-2-3p hsa-miR-4451 hsa-miR-4670-3p hsa-miR-608 hsa-miR-1245b-3p hsa-miR-6729-3p hsa-miR-5193 hsa-miR-6502-5p hsa-miR-4731-3p hsa-miR-6838-5p hsa-miR-3907 hsa-miR-132-3p hsa-miR-196a-5p hsa-miR-3682-5p hsa-miR-125b-5p hsa-miR-4746-3p hsa-miR-8065 hsa-miR-4776-3p hsa-miR-302a-5p hsa-miR-93-5p hsa-miR-568 hsa-miR-18a-3p hsa-miR-383-3p hsa-miR-3152-5p
hsa-miR-199b-5p hsa-miR-6812-5p hsa-miR-4716-5p hsa-miR-98-5p hsa-miR-4726-5p hsa-miR-324-3p hsa-miR-4496 hsa-miR-522-5p hsa-miR-4727-5p hsa-miR-5691 hsa-miR-30c-5p hsa-miR-518d-5p hsa-miR-6080 hsa-miR-4476 hsa-miR-1252-3p hsa-miR-6760-5p hsa-miR-3688-5p hsa-miR-4255 hsa-miR-4642 hsa-miR-504-5p hsa-miR-6722-5p hsa-miR-523-5p hsa-miR-196b-5p hsa-miR-7150 hsa-miR-4699-3p
hsa-miR-6089 hsa-miR-92a-3p hsa-miR-6867-5p hsa-miR-7976 hsa-miR-5197-5p hsa-miR-376a-3p hsa-miR-1973 hsa-miR-3688-3p hsa-miR-1-3p hsa-miR-3914 hsa-miR-580-3p hsa-miR-495-5p hsa-miR-1273h-5p hsa-miR-107 hsa-miR-3174 hsa-miR-1264 hsa-miR-4323 hsa-miR-526b-5p hsa-miR-6891-5p hsa-miR-10b-5p hsa-miR-569 hsa-miR-4279 hsa-miR-4463 hsa-let-7b-5p hsa-miR-5590-5p
hsa-let-7e-5p hsa-miR-8485 hsa-miR-6790-3p hsa-miR-4716-3p hsa-miR-5694 hsa-miR-3155b hsa-miR-4667-5p hsa-miR-4655-5p hsa-miR-4736 hsa-miR-1224-3p hsa-miR-877-5p hsa-miR-4725-3p hsa-miR-3671 hsa-miR-4696 hsa-miR-1976 hsa-miR-296-3p hsa-miR-485-5p hsa-miR-769-3p hsa-miR-7156-5p hsa-miR-6780a-5p hsa-miR-1909-3p hsa-miR-6847-5p hsa-miR-4252 hsa-miR-5093 hsa-miR-4293
hsa-miR-513a-3p hsa-miR-1825 hsa-miR-652-3p hsa-miR-6870-3p hsa-miR-197-3p hsa-miR-6718-5p hsa-let-7f-2-3p hsa-miR-5701 hsa-miR-6722-3p hsa-miR-4735-5p hsa-miR-607 hsa-miR-6788-5p hsa-miR-4753-5p hsa-miR-6852-5p hsa-let-7c-5p hsa-miR-379-5p hsa-miR-4330 hsa-miR-3662 hsa-miR-4524a-3p hsa-miR-7110-5p hsa-miR-6821-3p hsa-miR-4659a-5p hsa-miR-6865-5p hsa-miR-1262 hsa-miR-3160-3p
hsa-miR-3173-5p hsa-miR-6809-3p hsa-miR-376b-3p hsa-miR-603 hsa-miR-301b-3p hsa-miR-6769b-3p hsa-miR-4430 hsa-miR-518e-5p hsa-miR-4778-5p hsa-miR-493-5p hsa-miR-16-5p hsa-miR-3155a hsa-miR-1913 hsa-miR-6736-5p hsa-miR-548ax hsa-miR-4701-3p hsa-miR-543 hsa-miR-10a-5p hsa-miR-6794-3p hsa-miR-424-5p hsa-miR-3663-5p hsa-miR-6134 hsa-miR-6808-5p hsa-miR-181a-5p hsa-miR-4775
hsa-miR-6504-5p hsa-miR-4691-5p hsa-miR-4751 hsa-miR-4757-3p hsa-miR-337-5p hsa-miR-7-5p hsa-let-7g-3p hsa-miR-6741-3p hsa-miR-149-3p hsa-miR-302c-5p hsa-miR-3116 hsa-miR-615-3p hsa-miR-6775-3p hsa-miR-891a-3p hsa-miR-1343-3p hsa-miR-6836-3p hsa-miR-590-3p hsa-miR-6819-5p hsa-miR-6796-3p hsa-miR-1226-3p hsa-miR-6738-3p hsa-miR-4257 hsa-miR-665 hsa-miR-545-5p hsa-miR-6883-5p
hsa-miR-3194-3p hsa-miR-4467 hsa-miR-194-3p hsa-miR-1200 hsa-miR-7160-5p hsa-miR-548as-3p hsa-miR-21-5p hsa-miR-4651 hsa-miR-4747-5p hsa-miR-3689c hsa-miR-6779-5p hsa-miR-5690 hsa-miR-197-5p hsa-miR-1301-5p hsa-miR-6127 hsa-miR-100-5p hsa-miR-6737-5p hsa-miR-6776-5p hsa-miR-29a-5p hsa-miR-939-3p hsa-miR-3120-3p hsa-miR-5004-5p hsa-miR-4533 hsa-miR-6800-3p hsa-miR-6840-3p
hsa-miR-4738-3p hsa-miR-3944-5p hsa-miR-4793-3p hsa-miR-877-3p hsa-miR-4432 hsa-miR-4295 hsa-miR-1247-3p hsa-miR-4753-3p hsa-miR-588 hsa-miR-548ao-5p hsa-miR-3173-3p hsa-miR-4487 hsa-miR-148b-3p hsa-miR-4435 hsa-miR-24-3p hsa-miR-3915 hsa-miR-942-5p hsa-miR-5579-5p hsa-miR-589-5p hsa-miR-4510 hsa-miR-30e-5p hsa-miR-642a-3p hsa-miR-5197-3p hsa-miR-6081 hsa-miR-3606-3p
hsa-miR-3124-3p hsa-miR-6771-5p hsa-miR-6792-3p hsa-miR-940 hsa-miR-1244 hsa-miR-6791-3p hsa-miR-5696 hsa-miR-15b-5p hsa-miR-1185-2-3p hsa-miR-8089 hsa-miR-3657 hsa-miR-6873-5p hsa-miR-411-5p hsa-miR-320a-3p hsa-miR-6766-5p hsa-miR-8084 hsa-miR-650 hsa-miR-4695-5p hsa-miR-6785-5p hsa-miR-4763-3p hsa-miR-4473 hsa-miR-6799-3p hsa-miR-145-5p hsa-miR-5688 hsa-miR-1225-3p
hsa-miR-3666 hsa-miR-203b-5p hsa-miR-5581-5p hsa-miR-1827 hsa-miR-552-5p hsa-miR-6752-5p hsa-miR-4502 hsa-miR-3689b-3p hsa-miR-519c-5p hsa-miR-92a-2-5p hsa-miR-6746-5p hsa-miR-6852-3p hsa-miR-4701-5p hsa-miR-30b-5p hsa-miR-15a-5p hsa-miR-6855-5p hsa-miR-1272

microRNA set: aerobic respiration (GO:0009060)
